intracellular vesicle
Mus musculus, Gene Ontology annotations

Any vesicle that is part of the intracellular region.

Identifier: GO:0097708
Parent terms: is a vesicle; is a intracellular membrane-bounded organelle
Child terms with annotated genes: cytoplasmic vesicle (2322)
Aspect: cellular component
Further genes annotated only to more specific terms: 2308
Evidence codes: EXP inferred from experiment; IBA biological aspect of ancestor; IDA direct assay; IEA electronic annotation; ISO sequence orthology

Genes annotated directly (17):
- Abca13 (ATP-binding cassette, sub-family A member 13): located in, IDA PMID:33478937; ISO
- App (amyloid beta precursor protein): is active in, IDA PMID:30902970
- Aqp8 (aquaporin 8): located in, IDA PMID:14512882
- Col6a1 (collagen, type VI, alpha 1): is active in, IDA PMID:24357721
- Gabrr1 (gamma-aminobutyric acid type A receptor subunit rho 1): is active in, IDA PMID:30902970
- Gabrr2 (gamma-aminobutyric acid type A receptor subunit rho 2): is active in, IDA PMID:30902970
- Itsn1 (intersectin 1 (SH3 domain protein 1A)): is active in, IBA | located in, ISO; IEA
- Itsn2 (intersectin 2): is active in, IBA
- Lrig2 (leucine-rich repeats and immunoglobulin-like domains 2): located in, IDA (part of growth cone) PMID:26651291
- Mcoln1 (mucolipin 1): is active in, EXP PMID:25130899; IEA
- Neo1 (neogenin): located in, IDA (part of growth cone) PMID:26651291
- Prkn (parkin RBR E3 ubiquitin protein ligase): located in, ISO; IEA
- Rab29 (RAB29, member RAS oncogene family): located in, ISO
- Slc9b2 (solute carrier family 9, subfamily B (NHA2, cation proton antiporter 2), member 2): located in, IEA
- Syt1 (synaptotagmin I): located in, ISO; IEA
- Tmem163 (transmembrane protein 163): is active in, EXP PMID:25130899; IEA
- Vamp3 (vesicle-associated membrane protein 3): located in, ISO

Genes annotated directly: located in, IEA; ISO (5):
- Abca1 (ATP-binding cassette, sub-family A member 1)
- Tyrp1 (tyrosinase-related protein 1)
- Egfr (epidermal growth factor receptor)
- Appl1 (adaptor protein, phosphotyrosine interaction, PH domain and leucine zipper containing 1)
- Plcg2 (phospholipase C, gamma 2)
